Transcription factor: ZNF514 (zinc finger protein 514)
Species: Homo sapiens
Database: ChEA3 tissue library, circulatory
Content: genes co-expressed with the factor in samples of this tissue

Co-expressed genes (300):
NPHP3, MLH3, BLTP1, ZNF160, RUFY3, CPLANE1, PDXDC2P, CLK4, PHF3, ZNF83, TTC14, POLI, TASOR, OGT, SH3YL1, DMTF1, UBR2, MYO9A, PARGP1, SMG1P1, ZNF577, RP11-632K20.7, ZNF638, ZNF292, DMXL1,
ZMYM6, TBCK, AKAP9, ATM, CEP350, PPP1R12A, PTEN, S100PBP, ZNF776, TCP11L2, PEX1, FBXL4, DENND4C, MON2, RSRP1, ZNF470, ERCC6L2, RP11-1023L17.1, ANKRD36C, ZNF808, CEP85L, BRWD1, FER, DDX17, VPS13B,
TBC1D32, ZBTB37, ANKRD36, OXR1, ERBIN, POLR1HASP, ZNF75D, MBD5, GOLGA8N, CREBZF, ARID2, ZNF248, ZNF518A, EFCAB13, CLHC1, VPS13C, ZNF84, SPG11, MED13L, SPEF2, SHPRH, ANKRD36B, KIAA0825, KDM4C, SETX,
N4BP2L2, RNF217, USP34, ZNF225, RBM5, CNTLN, ZDHHC17, KIF27, CCDC171, BMS1P2, ZC3H6, LYST, RBL2, BAZ2B, FNTA, SYNE1, WHAMMP2, C12orf76, PTAR1, CCDC14, RASA2, RP11-274B21.1, ZNF559, POLK, ACAP2,
AHSA2P, HELZ, CCDC7, SMAD2, NKTR, CARF, ANKRD26, CTD-2540L5.9, ZFP14, CCDC144BP, TTC21B, ZNF528, ALMS1, USP45, CTD-2245F17.3, RNPC3, SLC60A2, NBEAL1, RP11-22B10.3, RBM39, SNX13, MTND2P2, ATG14, APLF, BTAF1,
ZNF667, AGO4, NBPF1, FABP7P1, LRRC37B, ZNF280D, FAM13A, USP33, AC069063.1, PIK3C3, SBF2, NOTCH2NLA, ZC3H11A, ZNF615, ZRANB1, ZNF780B, ABCA1, PTGR2, PDSS1P1, MAK, ZNF25, ABCA5, ZBTB44, ZNF559-ZNF177, ZNF429,
ARHGAP12, ZNF619, DICER1, TRIM23, ZNF841, TBL1XR1, LNPEP, USP15, KMT2C, ZNF548, ASH1L, JMY, KANSL1L, MKLN1, ZDBF2, ZNF224, FBXL3, SLC13A4, ARHGEF6, RP11-52I18.1, GPATCH2L, WHAMMP3, MCPH1, ZNF621, AL356053.1,
CHD9, ZNF283, ZNF594, ZNF546, ZNF233, AC003989.3, AGGF1, VCPIP1, ANGEL2, ZNF354C, ATG2B, PTPN4, PHC3, PCCA, ZNF484, SREK1, CRYBG3, RNASEL, CHMP1B2P, UTY, SMAD4, OGA, ELP2, UBN2, LRIG2,
CEP162, SWT1, CREB1, ZRANB3, RP11-504P24.3, ZMYM2, SSBP2, AC024560.3, ZNF37BP, AKT3, ZNF765, ZNF441, BEST1, RBAK, XRN1, ZNF33A, ESCO1, ZBTB41, PIBF1, FBXL2, CCDC39, SF3B1, ZNF451, SNRPGP18, INO80D,
CC2D2A, LRRC37A2, ZNF573, RP11-567O18.1, TDRD3, WDR19, PTBP2, TET2, ZBTB25, TSHR, TIGD1, USF3, TENT2, RP11-646I6.3, TAOK1, ADAM20P1, SPICE1, CASP8AP2, FAM151B, ZNF780A, DNAJB14, KIAA2012, TOGARAM1, ALG13, NHLRC3,
CFAP44, ZNF417, TRIP11, ZNF761, IRAK1BP1, ALG1L2, ZNF264, PFN1P2, ZNF605, JAK2, RAB11FIP1P1, IRAK3, GOLGB1, RP11-33B1.1, ACAP1, CHD6, IFT80, PURA, LRRC37A3, RP11-75A9.3, ZNF426, MTO1, DOP1A, PNISR, CAPS2,
ATAD2B, BIRC6, ANAPC4, MED13, SMG1P5, MAN1A1, DTWD1, ADAM20, ZNF510, P2RY13, ZNF44, ZNF670-ZNF695, AGO3, ZNF471, TAS2R12P, SCG3, TCEANC2, PJA2, NAA11, ARFGEF1, TET1, MINDY2, RABGAP1L, PPIP5K2, ZNF439
